ZNF488 (zinc finger protein 488)
Homo sapiens, ChEA3 tissue library, urinary

Content: genes co-expressed with the factor in samples of this tissue

Co-expressed genes (300):
ERVV-2, DYNLL1P1, DRD1, CCK, KRT33A, BPGM, ZG16B, MBOAT7, RP11-461G12.2, RP11-810K23.10, PKIA, MGAT1, PSTPIP2, AC171558.2, BTN1A1, NLRP7, RP11-810K23.9, MRGPRX4, REG4, IGHVIII-2-1, TPSP2, IL37, OR7E62P, KRT7, CTSH,
OR11K1P, PHLDA3, CTD-3116E22.6, RP11-495P10.9, FABP4, PI4K2A, UPK3B, OR4N3P, RP11-294C11.11, TMBIM1, MPZL2, CST4, HDGF, VGLL1, OR10H1, GIPC1, RPS6KA4, CYB5B, KCNN4, RP11-104G3.7, DAG1, S100A11, CHMP4C, SNCG, C2orf72,
CAPN1, GFUS, KRT18, ERICH5, CTD-2224J9.8, VTA1P1, BATF, KRT8, CH507-254M2.5, DPP3, TGIF2LY, PLCB3, IFFO2, SIGLEC29P, PPP6R1, ANXA10, KRT80, AKT1S1, CHMP4B, IGFL1P1, RP11-719K4.3, FTH1, BCAT2, FAM110A, NDRG4,
TUFT1, EDARADD, VIPR1, THEM6, SYNGR2, SFTPA2, RP11-211N8.6, RHOU, ALOX15, AKR1C2, PGAM1P7, RTN2, MYL12BP2, AKR1B1, FAHD2P1, KRT19, RP11-565P22.6, TOP1MT, TIGD2, HGH1, CPXCR1, KRT18P3, RNF225, SLC52A2, PRSS22,
SOWAHC, DPAGT1, CANT1, SF3B4, TMEM45B, UBQLN4, PTGES, NHLRC1, S100A5, ZDHHC5, TUBB8B, RNF19BPX, TOMM34, NOMO1, JMJD7, CTB-167G5.7, CSTB, RNPEP, MCIDAS, RAB25, IGHVIII-11-1, APH1A, LL0YNC03-29C1.1, MAGEA6, HSD3B1,
RRS1, FDFT1, SRC, RP11-512M8.5, PROM2, LASP1, DUSP13B, SERINC2, TRIM62, RP11-515E23.1, SLC9A1, CEACAMP5, ADK, MROH6, RP11-267M23.7, AKR1C3, FBXL6, DBI, BCAP31, SPINT2, MAGEB6B, GID8, KCTD5, GPR39, B3GNT3,
RP11-550F7.1, COTL1, SOWAHB, AVPI1, RP11-294C11.9, SLC1A5, AP2A1, RP11-1166P10.1, MRPS21P3, RP11-983G14.2, TSSK5P, HOXC13, SCRIB, OR7E86P, RUMY3, DNAJC5, RAB35, AC104532.2, ENPP7P13, MGST1, LOC401913, DPP9, RPN2, ANKRD20A10P, UNC93B1,
HSD17B1P1, NIBAN2, S100P, IGFL1, EEIG1, ADRM1, SLC5A6, CATSPER1, UNC13D, STBD1, RP11-321N4.5, TOB2P1, CCNE1, RP11-136C24.3, IL22RA1, CDC50B, CTD-3199J23.6, ENO1P1, GRIN2D, CTB-60B18.22, SC5D, PGCKA1, TESK2, PCNX3, SACK1H,
SMPD2, CFL1, RP11-474G23.1, HSF1, PLEKHF1, RELL2, DKK1, ULBP2, VPS37C, LPCAT3, TNFRSF21, WFS1, AC005722.4, CORO1B, GDE1, VASP, GNRHR2P1, YWHAB, PPP1R3D, SACK1D, SLC61A1, FXYD3, LRRC1, QSOX1, PLEC,
C1orf53, TRPC6P1, SLC29A3, CTNNBL1, FLII, TPI1P2, DIAPH1, DAMA-236L13.20, NT5DC4, NCLN, GALNT2, LMNA, ATF5, SHISA5, TRAFD1, STAU1, GYS1, NIPAL4, TBC1D2, PIGT, SPINT1, PEDS1-UBE2V1, KLF16, YWHABP2, PPIF,
DAP, TRBV30, CST1, UPK1B, MB, ELF4, TFAP2C, PHTF2, PXN, TMEM185B, S100A14, KRT18P36, PIAS3, ABRACL, SHC1, TIGD3, ZDHHC18, KRT34, CALHM3, DDOST, B3GNT8, CGB7, OTX1, NTF4, NACC1,
PM20D1, CCND3, CMTM6, SH3GL1, RPP25, SLC1A7, RUSC1, RNASEH1P2, TLE6, PIGU, M6PR, ESRP1, ARHGEF18, RNF139, AP3D1, DHCR7, CLDN1, THOC3, CDCA8, CHPF, GS1-388B5.4, ACTN4, ILRUN, WASHC5, HS6ST2
